MP:0003055 abnormal long bone epiphyseal plate morphology
Mus musculus, Enrichr library MGI Mammalian Phenotype 2017

Set type: genes associated with a phenotype

Genes (58):
- Arid5b (AT-rich interaction domain 5B)
- Pthlh (parathyroid hormone-like peptide)
- GULOP
- Thra (thyroid hormone receptor alpha)
- Atf2 (activating transcription factor 2)
- Matn1 (matrilin 1, cartilage matrix protein)
- Mex3c (mex3 RNA binding family member C)
- Col11a1 (collagen, type XI, alpha 1)
- Esr1 (estrogen receptor 1 (alpha))
- Galns (galactosamine (N-acetyl)-6-sulfatase)
- Npr2 (natriuretic peptide receptor 2)
- Evc2 (EvC ciliary complex subunit 2)
- Itga10 (integrin, alpha 10)
- Nfix (nuclear factor I/X)
- Tnfrsf11b (tumor necrosis factor receptor superfamily, member 11b (osteoprotegerin))
- Ror2 (receptor tyrosine kinase-like orphan receptor 2)
- Gsn (gelsolin)
- Esr2 (estrogen receptor 2 (beta))
- Mir140 (microRNA 140)
- Pth1r (parathyroid hormone 1 receptor)
- Tnfsf11 (tumor necrosis factor (ligand) superfamily, member 11)
- Thrb (thyroid hormone receptor beta)
- Lbr (lamin B receptor)
- Ebf2 (early B cell factor 2)
- Twsg1 (twisted gastrulation BMP signaling modulator 1)
- Runx2 (runt related transcription factor 2)
- Csf1r (colony stimulating factor 1 receptor)
- Acp5 (acid phosphatase 5, tartrate resistant)
- Matn3 (matrilin 3)
- Papss2 (3'-phosphoadenosine 5'-phosphosulfate synthase 2)
- Mitf (melanogenesis associated transcription factor)
- G6pc1 (glucose-6-phosphatase catalytic subunit 1)
- Tle4 (transducin-like enhancer of split 4)
- Lgals3 (lectin, galactose binding, soluble 3)
- Mmp14 (matrix metallopeptidase 14 (membrane-inserted))
- Comp (cartilage oligomeric matrix protein)
- Col10a1 (collagen, type X, alpha 1)
- Cav1 (caveolin 1, caveolae protein)
- Nos3 (nitric oxide synthase 3, endothelial cell)
- Cdkn1c (cyclin dependent kinase inhibitor 1C)
- Prg4 (proteoglycan 4 (megakaryocyte stimulating factor, articular superficial zone protein))
- Fgfr3 (fibroblast growth factor receptor 3)
- Nppc (natriuretic peptide type C)
- Ebf1 (early B cell factor 1)
- Dym (dymeclin)
- Tns3 (tensin 3)
- Smarcal1 (SNF2 related chromatin remodeling ATPase like 1)
- Gdf5 (growth differentiation factor 5)
- Hspg2 (perlecan (heparan sulfate proteoglycan 2))
- Ghr (growth hormone receptor)
- Phex (phosphate regulating endopeptidase homolog, X-linked)
- Mgp (matrix Gla protein)
- Mmp9 (matrix metallopeptidase 9)
- Tm7sf2 (transmembrane 7 superfamily member 2)
- Egr2 (early growth response 2)
- Lep (leptin)
- Col2a1 (collagen, type II, alpha 1)
- Flnb (filamin, beta)
